# RNF41

Organism: Homo sapiens
Source: miEAA, miRTarBase mature

microRNAs (63):
hsa-miR-1200, hsa-miR-1228-3p, hsa-miR-1236-3p, hsa-miR-124-3p, hsa-miR-1281, hsa-miR-1305, hsa-miR-130b-3p, hsa-miR-183-5p, hsa-miR-195-5p, hsa-miR-19b-3p, hsa-miR-202-5p, hsa-miR-203a-3p, hsa-miR-2276-3p, hsa-miR-3153, hsa-miR-3190-3p, hsa-miR-320a-3p, hsa-miR-328-5p, hsa-miR-335-3p, hsa-miR-337-3p, hsa-miR-3611, hsa-miR-3663-3p, hsa-miR-3671, hsa-miR-3714, hsa-miR-377-3p, hsa-miR-378a-5p,
hsa-miR-3910, hsa-miR-4324, hsa-miR-4485-5p, hsa-miR-4653-3p, hsa-miR-4736, hsa-miR-486-3p, hsa-miR-495-3p, hsa-miR-498-5p, hsa-miR-503-5p, hsa-miR-506-3p, hsa-miR-532-5p, hsa-miR-544b, hsa-miR-5680, hsa-miR-5681a, hsa-miR-5688, hsa-miR-607, hsa-miR-6077, hsa-miR-656-3p, hsa-miR-6733-5p, hsa-miR-6739-5p, hsa-miR-6778-3p, hsa-miR-6783-5p, hsa-miR-6802-5p, hsa-miR-6808-5p, hsa-miR-6815-5p,
hsa-miR-6824-5p, hsa-miR-6865-5p, hsa-miR-6880-5p, hsa-miR-6885-5p, hsa-miR-6893-5p, hsa-miR-7-5p, hsa-miR-708-5p, hsa-miR-758-3p, hsa-miR-7852-3p, hsa-miR-802, hsa-miR-877-5p, hsa-miR-9-3p, hsa-miR-940
